GO term: maintenance of protein location in cell cortex
Species: Schizosaccharomyces pombe
Database: Gene Ontology annotations
Description: A process in which a protein or protein complex is maintained in a specific location in the cell cortex.
Identifier: GO:0032065
Parent terms: is a maintenance of protein location in cell
Child terms with annotated genes: maintenance of protein location in cell cortex of cell tip (2)
Aspect: biological process
Evidence codes: IEA electronic annotation

Genes annotated directly (1):
- num1 (dynein-anchoring factor Num1): involved in, IEA

Further genes annotated to more specific terms (2):
eng2, orb6
